Organism: Homo sapiens
Source: Gene Ontology annotations
Aspect: biological process
Evidence codes: IEA electronic annotation; NAS non-traceable author statement

Genes annotated directly (2):
- CDA (cytidine deaminase): involved in, NAS PMID:9596658
- UCKL1 (uridine-cytidine kinase 1 like 1): involved in, IEA

Further genes annotated to more specific terms (8):
- NME6 (NME/NM23 nucleoside diphosphate kinase 6)
- TK1 (thymidine kinase 1)
- TK2 (thymidine kinase 2)
- TPK1 (thiamin pyrophosphokinase 1)
- UCK1 (uridine-cytidine kinase 1)
- UCK2 (uridine-cytidine kinase 2)
- UPP1 (uridine phosphorylase 1)
- UPP2 (uridine phosphorylase 2)

GO term: pyrimidine-containing compound salvage
Any process that generates a pyrimidine-containing compound, a nucleobase, nucleoside, nucleotide or nucleic acid that contains a pyrimidine base, from derivatives of them without de novo synthesis.
Identifier: GO:0008655
Parent terms: is a metabolic compound salvage; is a pyrimidine-containing compound biosynthetic process
Child terms with annotated genes: pyrimidine nucleotide salvage (8); thiamine salvage (1); pyrimidine nucleoside salvage (2)
